# Mental retardation X-linked dystonia dysarthria

Organism: Homo sapiens
Source: Enrichr library Rare Diseases AutoRIF ARCHS4 Predictions
Set type: genes associated with a disease
Resource: https://amp.pharm.mssm.edu/geneshot/

Genes (200):
SERPINF2, GLYAT, C5, AGXT2, ORM2, SMLR1, UGT2B10, HGD, APOC3, SDS, UNC93A, RP11-407N17.3, APOC2, ABCC6, TF, ADH1A, A1BG, C8B, BHMT, REEP6, C2, TMEM176A, FGL1, SLC38A3, SLC38A4,
ACSM2A, ACOX2, EHHADH, TMPRSS6, GLS2, CFB, PCSK6, APCS, F7, ACSM2B, MASP2, CYP8B1, SERPINA7, PON3, VTN, AFM, MPC2, LPA, RDH16, F10, ADH6, HSD17B6, ABCB4, HNF4A, RGN,
OTC, CYP2D6, SLC13A5, UROC1, PLA2G12B, ITIH4, SLC25A47, AGT, FGB, HPN, APOA1, SLC22A7, PON1, GLYATL1, GC, CYP2A6, CPB2, ZNF66, FETUB, OCLN, F5, CCL16, BAAT, BHMT2, HP,
C3P1, G6PC1, MTND4P20, CYP2C8, MAT1A, HGFAC, AKR1C4, MST1L, ARSL, ARG1, PRODH2, CYP4A11, HPX, GCKR, F11, ASGR2, UGT1A3, F2, TM4SF4, RBP4, FMO3, SERPINA4, MST1P2, MAN1A1, NPC1L1,
HAO2, ITIH3, UGT2B7, PROC, ACOT12, C4BPA, SLCO1B1, A1CF, ASGR1, PIPOX, KNG1, GNMT, SERPINA11, FGA, NR1H4, ITIH2, CYP2C9, OIT3, CFHR3, UGT1A4, ABCG5, NR0B2, SLC2A2, TFR2, SARDH,
SERPINA5, ORM1, C4A, UGT2B4, CYP2E1, FMO5, HPR, AMBP, GYS2, PLGLB2, IGFALS, MLXIPL, SERPINC1, TDO2, PAH, SLC22A1, APOF, HMGCS2, TM4SF5, C6, SLC10A1, ABCG8, APOA2, KLF15, TTR,
NR1I2, APOM, AKR1D1, APOC4-APOC2, TST, SERPINA10, MST1, F12, ADRB1, RP4-608O15.3, HPD, PLG, HRG, CFHR5, F9, HAO1, CYP4A22, AGXT, APOH, DPYS, GOLT1A, PKLR, ITIH1, ANG, ACMSD,
SEMA4G, MBL2, APOC1, ADH4, SERPINA1, F13B, FGG, ALB, SERPIND1, GJB1, ACSM5, ANGPTL3, CPN2, ALDH4A1, SAA4, AFP, INHBC, C8A, PGLYRP2, APOA5, FTCD, CFI, CPN1, CFHR2, SLC30A10
